Organism: Homo sapiens
Source: DisGeNET, curated associations
Class: Disease or Syndrome

Associated genes (34):
- HAMP (hepcidin antimicrobial peptide): score 0.70; CTD; 3 papers
- EPO (erythropoietin): score 0.50; CTD; 64 papers
- GATA1 (GATA binding protein 1): score 0.50; GENOMICS_ENGLAND; 1 papers
- REN (renin): score 0.50; CTD; 1 papers
- SLC46A1 (solute carrier family 46 member 1): score 0.50; CTD, GENOMICS_ENGLAND; 2 papers
- SLC40A1 (solute carrier family 40 member 1): score 0.43; CTD; 1 papers
- TNF (tumor necrosis factor): score 0.40; CTD; 1 papers
- CSF3 (colony stimulating factor 3): score 0.38; CTD; 3 papers
- HP (haptoglobin): score 0.38; CTD; 1 papers
- MTHFR (methylenetetrahydrofolate reductase): score 0.34; CTD; 2 papers
- PTH (parathyroid hormone): score 0.34; CTD; 2 papers
- PARP1 (poly(ADP-ribose) polymerase 1): score 0.32; CTD; 1 papers
- CSF2 (colony stimulating factor 2): score 0.32; CTD; 2 papers
- IFNA2 (interferon alpha 2): score 0.32; CTD; 5 papers
- IL3 (interleukin 3): score 0.32; CTD; 2 papers
- CLEC11A (C-type lectin domain containing 11A): score 0.32; CTD; 1 papers
- TYMS (thymidylate synthetase): score 0.32; CTD; 1 papers
- AGT (angiotensinogen): score 0.31; CTD; 1 papers
- CDK6 (cyclin dependent kinase 6): score 0.31; CTD; 1 papers
- IL2 (interleukin 2): score 0.31; CTD; 1 papers
- PRL (prolactin): score 0.31; CTD; 1 papers
- SOD2 (superoxide dismutase 2): score 0.31; CTD; 1 papers
- ACHE (acetylcholinesterase (Yt blood group)): score 0.30; CTD; 1 papers
- ATP7A (ATPase copper transporting alpha): score 0.30; CTD; 1 papers
- GSR (glutathione-disulfide reductase): score 0.30; CTD; 1 papers
- HOXD13 (homeobox D13): score 0.30; CTD; 1 papers
- IGF2 (insulin like growth factor 2): score 0.30; CTD; 1 papers
- KRAS (KRas proto-oncogene, GTPase): score 0.30; CTD; 1 papers
- NUP98 (nucleoporin 98 and 96 precursor): score 0.30; CTD; 1 papers
- TNFRSF10A (TNF receptor superfamily member 10a): score 0.30; CTD; 1 papers
- ATG5 (autophagy related 5): score 0.30; CTD; 1 papers
- ATG7 (autophagy related 7): score 0.30; CTD; 1 papers
- SLC25A37 (solute carrier family 25 member 37): score 0.30; CTD; 1 papers
- ASPG (asparaginase): score 0.30; CTD; 1 papers

Disease: Anemia
UMLS: C0002871
